# HOXB1

Organism: Homo sapiens
Source: Harmonizome dataset Pathway Commons Protein-Protein Interactions
Set type: interacting protein
Association: protein-protein associations from low-throughput or high-throughput protein-protein interaction data
Measurement: association by data aggregation

homeobox B1. This gene belongs to the homeobox family of genes. The homeobox genes encode a highly conserved family of transcription factors that play an important role in morphogenesis in all multicellular organisms. Mammals possess four similar homeobox gene clusters, HOXA, HOXB, HOXC and HOXD, located on different chromosomes, consisting of 9 to 11 genes arranged in tandem. This gene is one of several homeobox HOXB genes located in a cluster on chromosome 17. [provided by RefSeq, Jul 2008] (NCBI Entrez Gene Database, 3211)

Genes (11):
NR3C1, PKNOX1, PBX2, MEIS1, PKNOX2, SERPINA3, PBX1, EP300, HMGB1, CREBBP, PAX6

Link: http://www.ncbi.nlm.nih.gov/gene/3211
